Organism: Mus musculus
Source: Gene Ontology annotations
Aspect: molecular function
Evidence codes: IBA biological aspect of ancestor; IEA electronic annotation; IMP mutant phenotype; ISO sequence orthology

Genes annotated directly (5):
- Lbp (lipopolysaccharide binding protein): enables, IEA; ISO
- Cd1d1 (CD1d1 antigen): enables, IBA
- Tlr1 (toll-like receptor 1): enables, IBA; ISO; IEA
- Tlr6 (toll-like receptor 6): enables, IMP PMID:11431423; IBA; ISO; IEA
- Tlr2 (toll-like receptor 2): enables, ISO

GO term: lipopeptide binding
Binding to a lipopeptide, any of a group of organic compounds comprising two or more amino acids linked by peptide bonds and containing a nonprotein group consisting of a lipid or lipids.
Identifier: GO:0071723
Parent terms: is a lipid binding
Child terms with annotated genes: triacyl lipopeptide binding (2); diacyl lipopeptide binding (2)
